Relations of Homo sapiens BLOC1S6 in curated interaction databases, through Pathway Commons

BLOC1S6 interacts with ABI2 (IntAct/BioGRID) [PMID 25416956, 29892012, 32296183]; ABRAXAS1 (BioGRID) [PMID 33961781]; AGGF1 (IntAct/BioGRID/HPRD) [PMID 16189514, 33961781]; ANK1 (HPRD) [PMID 12019270]; AP3D1 (BioGRID) [PMID 35831314]; AP3S2 (HPRD) [PMID 12019270]; APC (BioGRID) [PMID 33961781]; APP (BioGRID) [PMID 21832049]; ATP7A (IntAct) [PMID 26199316]; BCAS4 (IntAct/BioGRID) [PMID 26186194, 28514442, 33961781]; BLOC1S1 (BIND/IntAct/BioGRID/HPRD) [PMID 15102850, 22203680, 25416956, 32296183, 33961781]; BLOC1S2 (IntAct/BioGRID/HPRD) [PMID 12191018, 15102850, 22203680, 33961781]; BLOC1S3 (IntAct/BioGRID/HPRD) [PMID 12191018, 15102850, 22203680, 33961781]; BLOC1S4 (BIND/IntAct/BioGRID/HPRD) [PMID 12191018, 15102850, 22203680, 33961781]; BLOC1S5 (IntAct/BioGRID/HPRD) [PMID 12019270, 12191018, 15102850, 22203680, 33961781]; BNIP1 (BioGRID) [PMID 33961781]; BORCS5 (BioGRID) [PMID 33961781]; BORCS7 (BioGRID) [PMID 33961781]; BRK1 (BioGRID) [PMID 33961781]; C4orf46 (IntAct/BioGRID) [PMID 32296183]; CCDC136 (IntAct/BioGRID) [PMID 25416956, 32296183]; CCDC22 (BioGRID) [PMID 21988832]; CCHCR1 (IntAct/BioGRID) [PMID 25416956]; CCR2 (IntAct/BioGRID) [PMID 28298427]; CDK5R1 (IntAct/BioGRID) [PMID 25416956].
BLOC1S6 interacts with CEP44 (IntAct/BioGRID) [PMID 32296183, 33961781]; CORO6 (IntAct/BioGRID) [PMID 25416956]; DCTN2 (IntAct/BioGRID) [PMID 25416956]; DTNBP1 (BIND/IntAct/BioGRID/HPRD) [PMID 12191018, 15102850, 16448387, 22203680, 26186194, 28514442 and 2 more]; ELAVL1 (BioGRID) [PMID 19322201]; EPS8 (IntAct/BioGRID/HPRD) [PMID 16189514]; EXOC8 (IntAct/BioGRID/HPRD) [PMID 16189514, 32296183]; FBXO28 (BioGRID) [PMID 33961781]; HAUS1 (IntAct/BioGRID) [PMID 25416956]; HNF4A (BIND) [PMID 14988562]; HSBP1 (BioGRID) [PMID 33961781]; IFT20 (IntAct/BioGRID) [PMID 21988832, 32296183]; INSYN1 (IntAct/BioGRID) [PMID 32296183]; KCNN4 (BioGRID) [PMID 33961781]; KIF11 (BioGRID) [PMID 33961781]; KIF4A (BioGRID) [PMID 33961781]; KRT13 (IntAct/BioGRID) [PMID 25416956]; KRT72 (IntAct/BioGRID) [PMID 32296183]; LAMTOR1 (BioGRID) [PMID 34079125]; LURAP1 (IntAct/BioGRID/HPRD) [PMID 16189514, 31515488]; MCC (BioGRID) [PMID 33961781]; MED21 (IntAct/BioGRID) [PMID 25416956]; MLPH (IntAct/BioGRID) [PMID 32296183]; NAV1 (BioGRID) [PMID 33961781]; NDC80 (IntAct/BioGRID/HPRD) [PMID 16189514].
BLOC1S6 interacts with NDN (IntAct/BioGRID) [PMID 24722188]; NTAQ1 (IntAct/BioGRID/HPRD) [PMID 16189514]; NUP62 (IntAct/BioGRID) [PMID 25416956, 32296183]; OLFM2 (BioGRID) [PMID 21988832]; PLEKHA5 (IntAct/BioGRID) [PMID 20936779]; PLEKHF2 (IntAct/BioGRID/HPRD) [PMID 16189514, 32296183]; POC1A (BioGRID) [PMID 33961781]; PTP4A2 (BioGRID) [PMID 36300783]; RAB5C (BioGRID) [PMID 34079125]; RABGEF1 (IntAct/BioGRID) [PMID 25416956, 32296183]; RIGI (BioGRID) [PMID 32513696]; RINT1 (IntAct/BioGRID) [PMID 32296183]; SKA1 (IntAct/BioGRID/HPRD) [PMID 16189514, 25416956, 31515488, 32296183, 33961781]; SLC4A1 (HPRD) [PMID 2968981]; SMN1 (IntAct/BioGRID) [PMID 25416956, 32296183]; SMN2 (IntAct/BioGRID) [PMID 25416956, 32296183]; SNAP47 (BioGRID) [PMID 33961781]; SNAPIN (IntAct/BioGRID/HPRD) [PMID 12191018, 15102850, 22203680, 33961781]; STX11 (IntAct/BioGRID) [PMID 25416956, 32296183]; STX12 (BioGRID/HPRD) [PMID 10610180, 33961781]; STX18 (BioGRID) [PMID 33961781]; STX1A (IntAct/BioGRID) [PMID 32296183]; SYCE3 (IntAct/BioGRID) [PMID 25416956]; TAF1 (BIND) [PMID 12808131]; TBK1 (BioGRID) [PMID 33961781].
BLOC1S6 interacts with TPM1 (IntAct/BioGRID) [PMID 32296183]; TPM3 (BioGRID) [PMID 25416956]; TRAK1 (BioGRID) [PMID 32296183]; TRIM25 (BioGRID) [PMID 29117863]; VAMP8 (BioGRID) [PMID 33961781]; VPS53 (BioGRID) [PMID 33961781]; WASHC3 (IntAct/BioGRID/HPRD) [PMID 16189514, 31515488, 32296183, 33961781]; WASHC4 (BioGRID) [PMID 35831314].
BLOC1S6 is in a complex with AP3B1 (CORUM) [PMID 16837549]; AP3B2 (CORUM) [PMID 16837549]; AP3D1 (CORUM) [PMID 16837549]; AP3M1 (CORUM) [PMID 16837549]; AP3M2 (CORUM) [PMID 16837549]; AP3S1 (CORUM) [PMID 16837549]; AP3S2 (CORUM) [PMID 16837549]; BLOC1S1 (IntAct/CORUM) [PMID 14681455, 15102850, 16837549, 22203680]; BLOC1S2 (IntAct/CORUM) [PMID 14681455, 15102850, 16837549, 22203680]; BLOC1S3 (IntAct/CORUM) [PMID 14681455, 15102850, 16837549, 22203680]; BLOC1S4 (IntAct/CORUM) [PMID 14681455, 15102850, 16837549, 22203680]; BLOC1S5 (IntAct/CORUM) [PMID 14681455, 15102850, 16837549, 22203680]; DTNBP1 (IntAct/CORUM) [PMID 14681455, 15102850, 16837549, 22203680]; HPS3 (CORUM) [PMID 16837549]; HPS5 (CORUM) [PMID 16837549]; HPS6 (CORUM) [PMID 16837549]; PI4K2A (CORUM) [PMID 23676666]; SNAPIN (IntAct/CORUM) [PMID 14681455, 15102850, 16837549, 22203680].